GO term: peptide deformylase activity
Species: Rattus norvegicus
Database: Gene Ontology annotations
Description: Catalysis of the reaction: formyl-L-methionyl peptide + H2O = formate + methionyl peptide.
Identifier: GO:0042586
Parent terms: is a hydrolase activity, acting on carbon-nitrogen (but not peptide) bonds, in linear amides
Aspect: molecular function
Evidence codes: IBA biological aspect of ancestor; IEA electronic annotation; ISO sequence orthology

Genes annotated directly (1):
- Pdf (peptide deformylase (mitochondrial)): enables, IEA; IBA; ISO
